microRNA family (representative): cel-miR-51
Species: Caenorhabditis elegans
Database: TargetScan Worm 6.2
Method: predicted from conserved seed matches in 3' UTRs; 8mer sites are usually the strongest, then 7mer-m8 and 7mer-A1

Predicted targets with a conserved site (293):
lin-12, tyr-6, trpp-9, T12A7.2, glo-4, plx-1, egl-20, zyg-11, T10G3.3, cutl-23, slc-17.7, pdi-6, ptp-3, swt-3, Y70G10A.3, dpf-1, otpl-1, gpa-3, src-2, ndg-4, tag-281, clh-3, egg-6, fasciclin, nas-31,
F58H1.5, F42H10.3, slo-1, rnt-1, ocrl-1, H41C03.3, bah-2, frm-7, C54D10.9, F27D9.7, bltp-2, R10E12.2, hst-6, ptr-6, C55C3.1, nhr-19, K10D6.4, mtm-6, lin-17, Y37A1A.2, hst-2, spl-2, vab-2, kin-9, imph-1,
let-756, T13C5.6, Y55B1AL.1, ztf-22, B0393.5, syg-1, nssp-70, F11C1.1, ZK154.6, glb-32, tin-44, M01B12.4, gly-13, efn-4, F14B6.2, F08F3.1, T13H5.1, F45D3.3, doxa-1, nhr-35, zipt-16, swt-5, dpy-20, dapk-1, C17G10.7,
soc-3, esyt-2, ZK418.7, sms-1, F25D1.3, tpst-1, ppgn-1, ncx-4, vep-1, phat-3, ndnf-1, laf-1, pitr-4, C54G4.4, C07H4.1, M05D6.9, C50B8.5, peptidase, F41C3.2, gtnt-2, F16C3.2, lnkn-1, ZC434.3, K08E7.5, bar-1,
ptr-18, K08E4.3, lin-66, dcn-1, ddl-1, ptr-20, acs-13, paf-2, trpp-4, dph-3, ZK131.11, egl-9, ucp-4, tag-293, unc-36, R13H4.5, B0454.6, Y57G11C.31, acy-1, igcm-4, bath-43, lpr-1, rps-20, zyg-8, F08B1.3,
pqn-72, ceh-1, D2023.1, cpna-3, F29B9.12, nssp-76, ncx-6, Y39E4B.6, gly-20, ptr-22, srf-2, F11E6.8, hst-3.2, F02E9.7, lon-1, vhp-1, lron-15, fut-6, ZC247.2, gldi-7, cnep-1, oops-1, nhr-10, W06E11.7, ptr-3,
sms-3, cnd-1, ehbp-1, dnc-1, M04B2.4, F28F5.6, dmsr-4, swsn-7, R12C12.9, pct-1, cgt-3, hst-1, lact-2, beta-transducin, K07A12.8, hot-2, ser-4, translocase, tbck-1, T24C2.5, Y43D4A.5, C04F12.8, carboxypeptidase, C08G5.5, mans-2,
F23H12.3, miga-1, F13B6.1, D2085.7, bam-2, klf-1, sul-1, esterase, R151.4, skn-1, wnk-1, F46C5.6, ncx-10, F45D3.4, pst-1, tsp-1, F26A3.4, klp-7, B0410.3, hlh-14, W05B2.2, clc-2, ugt-58, efn-2, T09A5.4,
F46C5.1, T27E4.7, ttc-17, catp-5, mrps-6, vang-1, Y97E10C.1, rig-4, F55C12.4, unc-79, B0034.1, Y57E12AR.1, B0252.1, zak-1, mig-23, cah-2, pak-2, C02D5.2, dgat-2, ptr-8, T07F12.2, adt-2, F46C5.10, cdh-12, K11H3.5,
lin-44, txdc-15, srgp-1, F35B12.10, cdh-3, srab-14, smoc-1, npr-41, rgl-1, pac-1, inx-18, F59F4.3, F37C4.4, kal-1, F13D12.8, acl-4, C09G9.5, Y65A5A.1, npp-27, abts-3, nssp-5, sec-3, dmsr-1, trap-1, dmsr-7,
Y57G11A.4, dep-1, F44A2.3, acd-2, ptr-16, tlk-1, hrg-1, nas-7, spp-31, epic-1, slc-25A29, seb-3, plr-1, C07A9.12, C08H9.15, odr-2, lrpr-1, C16D9.6, W02C12.1, soc-2, dhhc-3, nhr-3, ptr-14, jamp-1, Y61A9LA.7,
twk-12, npr-27, cyp-29A4, frpr-9, prx-2, C38C3.6, F32D1.3, R144.3, F46G11.2, mig-1, eff-1, trpp-8, lsm-1, crb-1, atfs-1, tag-68, K03A11.5, lin-26
